Organism: Homo sapiens
Source: ChIP-Atlas target genes
Method: ChIP-seq peaks within 1 kb of the transcription start site, averaged over public experiments; at most 1,000 genes are listed

Genes ranked by mean peak score (1000):
RPS26, UBC, EIF4A2, HSPA1B, WASHC2C, HEXA, CYCS, CALR, SRSF3, LAMP1, ATF4, CIRBP, MRPS18B, PRDX1, ITPR1, IFRD1, ILF3, SLC3A2, HSPA1L, HSPA1A, HSP90AB1, H3-3B, SFPQ, FUS, JPT1,
CALM2, SPDYC, CDK4, GET4, WASHC2A, PPIA, RPLP0, H2AX, EEF1A1, TRAF7, ARL6IP1, AZIN1, TUBB4B, SRSF7, SIRT4, TSC1, GFI1B, WDR74, EEF2, CSKMT, C11orf98, NXF1, UBE2Q1, ZBTB37, RPS2,
ZNF595, LRP6, PPP1R15A, HNRNPAB, RPS20, NASP, BTG1, ZCWPW1, MEPCE, RPS28, NDUFA7, CTNNB1, GADD45B, H2BC26, H2AC25, C19orf48P, SUGP1, MAU2, NEURL2, CTSA, EIF1, SDE2, ARL15, KAT5, NAPA,
CALM1, RMND1, H2BC12, H2AC12, DCPH1, BCLAF1, KDM4B, TRMO, SERPINB9, ATP6V1G1, FAM53C, CDC25C, FTL, RPL10, ANP32E, HEXIM1, H2BC17, H2AC17, MTHFR, CLCN6, H4C11, H2AC19, H2AC18, HERPUD1, POTEE,
RPS12, TUBB2A, H2BC11, H2AC11, H4C15, H4C14, TTI2, VPS33A, RPL3, H4C3, EIF2S2, ATF3, AMD1, H2BC4, H2AC6, RPL12, LRSAM1, ATP6V0D1, SEPHS2, TUBA1C, ING1, MCOLN1, NPM1, AP5Z1, RPSA,
RIMOC1, MCU, VPS52, RPS18, BRD2, DDIT4, H4C12, G3BP1, IER5, TOP1, TCTA, RHOA, AFF1, ARL4A, PABPC1, H2BC8, H2AC8, DDX5, UBE2S, H2BC21, H2AC21, H2AC20, RPS27, OAZ1, PBLD,
HNRNPH3, UQCRC2, ZNFX1, THAP5, DNAJB9, CEP162, H2BC15, H2AC15, RPL22L1, HPS5, GTF2H1, HSPA8, HMGA1, RPS5, HSPA5, NEU1, H2AC4, H4C2, POLDIP3, SRSF2, MFSD11, HYCC1, SPNS1, ID2, MARCHF8,
NUFIP2, SMIM24, UBB, RPL13A, BAX, FOSB, CDK13, POLR3D, MKNK2, H1-10, DVL2, CSNK1G3, NUP214, TXNIP, NRIP3, H1-4, MAT2A, RCC1, GDF15, H1-2, H2AZ1, COMMD4, LBH, BAIAP2, BLOC1S1,
PNRC2, DUS3L, COMMD9, RGS2, SLC20A1, JUNB, PLD3, C19orf47, TUBA1B, ACTB, OAT, RNF34, HNRNPA2B1, CBX3, FSCN1, RNF10, CHAC1, SGO1, CUTA, TNPO3, C12orf57, HNRNPA1, CBX5, PACSIN2, PIP4P1,
NPL, MFSD1, TMBIM6, KLHL12, MTRFR, MYLIP, TMSB10, TMSB4X, RFX2, NAGPA, OPLAH, RPL18A, H2BC5, PPIL2, ATP5F1B, HSP90AA1, ID1, ATAD2, RTN4, RPL10A, PRRC2A, EIF4A1, SLC38A7, EIF5, ZFP36,
CLCN7, GRN, NET1, WASHC5, NSMCE2, POLR2J3, INTS6, BRWD1, H4C4, TATDN3, NSL1, EIF4G2, H2BC18, EIF4A3, PHF5A, ACO2, PTP4A1, H2BC13, H2AC13, RADIL, RPL11, RPL28, CDC6, ZNF292, LDHA,
NDUFAB1, SUPV3L1, ZBTB4, POLR2A, SAP18, SUMF1, GLUL, WBP2, SKP1, ZNF280A, NUP62, IL4I1, ATF5, RPL15, NKIRAS1, DEPP1, RPS3, CCNG1, RPLP1, SACK1D, KLF6, SLC1A5, NRDC, TFRC, DUSP1,
ATP5MF-PTCD1, ATP5MF, PSMD5, THRAP3, RPUSD4, SIRAL1, SLC30A6, COXFA4, H4C5, SLC19A2, TENT5C, REV3L, RBM14-RBM4, RBM14, ATP5MC3, HNRNPC, SLC25A4, RPS3A, FOS, EIF1B, SAFB2, SAFB, PCBP2, TK1, OSGEP,
APEX1, SGK1, HBP1, TCP1, SQSTM1, MRPL18, ADARB1, RAD9A, MTHFD2, PNPLA2, DNAJA1, APTX, RPL41, C9orf85, ABHD17B, SOD1, TRAPPC2L, GALNS, PRMT1, PRAME, KCTD9, CDCA2, DDIT3, TMED1, ZWILCH,
SF1, RPL4, STX6, LSM8, RND1, ANXA2, HOXC13, H3C4, H2BC7, H2AC7, THAP7, RPL31, MBTPS2, ATP6V1H, AGPAT4, ALDOA, SERF2, EGR1, PNPLA8, KANSL2, TPP1, CDC50A, VGF, DDX3X, ASMTL,
SLC33A1, CLN3, PTBP1, ZNF74, SPATC1L, VPS11, SESN2, RPL9, LIAS, RPL8, AZIN2, SF3B5, FTH1, LZTR1, EFTUD2, DNAAF19, MRPL40, HIRA, TNFSF9, B2M, NUTM2E, HAGH, FAHD1, DNAJC14, LUC7L2,
ADGRE2, FAM86B1, MXD1, KMT5C, MYC, PCLAF, RPL23A, PLXNA3, PDAP1, BUD31, PHKG2, YBX1, RPS16, KNTC1, ZNF335, RFWD3, DAB2, WDR62, THAP8, CITED2, LAMTOR1, HNRNPH1, MAPK1, KMT5B, TDG,
TGIF1, HSPA9, UCHL5, RO60, ATF2, TBC1D30, GNS, SNRPA, ACTMAP, KLF7, RPL23, SLC25A5, LONP1, CATSPERD, PRDX2, SINHCAF, VPS26A, VPS26C, SRSF6, PAXBP1, ZNF574, H3C2, DNAJB1, CTDSP2, TOB1,
NABP1, ANAPC5, WDR4, PA2G4, TRA2A, STT3B, NDUFAF3, DALRD3, RPL13, LRIF1, ZSCAN31, GPX4, TRAPPC6A, BLOC1S3, TYW1B, DACT3, ZNF699, NOL8, FAM135A, CENPP, G3BP2, H4C8, SUPT7L, SLC4A1AP, PABPC4,
WSB1, SF3B3, COG4, ZNF507, HNRNPH2, AFF4, CCN1, RPS6, HNRNPA0, UBAP2L, LTAP1, RPL37, PAF1, ASXL1, IER5L, IARS1, ZNF143, KDM5C, ZC3H15, H3C10, TMEM116, ERP29, NDUFS7, FAU, NCKAP5L,
LSM10, SELENOT, RTL10, GNB1L, UBE2B, CDKL3, ENO1, CSRNP2, CRKL, ZCCHC8, MYO9B, HAUS8, ATP6V1C1, UBE3B, ATP6V0B, CDKN2AIP, TANK, SOCS5, NPTN, CORO1C, TRIP4, ANKRD12, SWI5, GOLGA2, TESK1,
ZC3H6, UMAD1, RPS23, ATP6AP1L, COMMD8, CCNT1, RAB5A, EFHB, PPP4R3B, STIL, PCF11, DNAJB4, GNB2, HMGB2, GPRASP3, RPL5, PCDH10, KAT6B, DDX19B, AARS1, TSNAXIP1, SLX1B, SLX1A, RANBP10, BOLA2B,
BOLA2, STARD9, RNASEK, CLTC, GTF2A1, BRIX1, CYTH2, FNIP1, OGT, RFPL4B, H3C15, H3C14, BMS1, TECR, CSNK1A1, RPL36, UBAP2, KHDRBS1, SKAP2, RRAGC, SHPK, CTNS, SPHK2, RPL18, KDM4C,
RWDD1, PTMA, TMEM209, ADAMTS10, PEX3, ADAT2, TADA1, GAPDH, MICU1, JUN, XKR9, LACTB2, KHDC4, EHD1, SLC25A32, HBG1, DCAF13, RPS10-NUDT3, RPS10, P4HA1, SUB1, FH, RPS7, BAZ1B, HDGFL2,
MAP4K1, EIF3K, AMDHD2, ZNF512, PIM3, NOL11, KMT2E, TBC1D17, CCDC97, AKT1S1, MRPL27, EME1, LRCH4, FBXO24, C2orf42, TXLNG, PLAG1, CHCHD7, GTPBP6, DDX39B, RC3H2, HMGB1, STXBP3, HNRNPDL, TRUB2,
COQ4, HBG2, CACTIN, SERP1, EIF2A, RPLP2, BOLA2-SMG1P6, GTF3C5, E4F1, TUFT1, ERAP1, HSP90B1, ZNF92, TPD52L2, ZBTB40, MAD2L1BP, GTPBP2, TBPL1, TAF4, GBA1, DDX50, RPA2, STRIP1, UVRAG, TAF1D,
BKGD, CD164, ZNF184, OIP5, NUSAP1, ZNF789, TIPARP, TIGD5, EEF1D, DNAJC16, FAM117A, ZBTB45, TOM1, SEC24C, RAPGEF6, PWWP2A, BLOC1S6, CACUL1, PCNA, CCNC, NUP42, COA6, BLM, TAF4B, KPNB1,
XPC, LSM3, MYL12A, ZSCAN32, ZNF174, MED15, DCAF8, STAT2, DOHH, STX4, SPRTN, EXOC8, ALDH16A1, CFAP20, TTC32, MIGA2, LARP4, H3C13, BAG6, DNAJC9, TMEM242, IFNAR1, HES1, GPANK1, CSNK2B,
MEA1, KLHDC3, ZC3H4, TMEM59, RPL27A, MAFA, FAM76A, ERCC6, AHCTF1, ING3, CDKL5, GMNN, LAMTOR4, HIGD1A, TEDC1, ACAA1, SELENOP, PSMA5, YOD1, PFKFB2, STIP1, SMIM30, SCAMP3, RRM2, OTUD6B,
DCLRE1B, AP4B1, MAML1, HS3ST3B1, LOC100421372, HSPA14, EMC2, CDNF, ATP5MC1, NUF2, SYNRG, RELL1, RBBP5, COX5B, SLC25A19, VWDE, ICE2, GUK1, ACTL6A, CITED4, CCNYL1, RPL37A, PIK3R3, HADHB, HADHA,
STX5, SELENOI, ADGRF3, ZNF207, TIMM44, SNAI1, ZNF627, SF3B1, NUP54, KRT8, AP1G1, JUP, UFD1, CDC45, EIF4B, ZCCHC17, SNRNP40, METTL13, UBE2L3, KMT5A, TSN, PIM2, PSMG3, FDXR, SAR1B,
ITGB3BP, EFCAB7, CC2D1B, RPS27A, PDLIM7, CLHC1, PRR12, GSPT1, EEF1G, RFESD, RPL7, RHOB, RDH10, RABGEF1, ETV1, IPO13, COX14, SS18, LOC389831, PICALM, CCT2, SENP1, PFKM, HSPA4, SLBP,
HNRNPU, SPTY2D1, CCDC116, AMN1, UBE2T, CEBPA, RPS15A, MRPL39, ZNF408, DDT, ARHGAP1, ARFGEF2, HUS1, TOP3B, MVD, CCDC9, SUCO, P3H1, INTS9, HMBOX1, GTF2H4, CPPED1, CCAR1, ATP5PO, SPC24,
IMP3, ETF1, WDR19, GTF2H3, EIF2B1, KAT6A, HPS3, MTFR2, USP42, CLSPN, ARL14EP, VCPIP1, NUP85, C8orf44-SGK3, BCL2L13, VCL, MRPL2, KLC4, RRAGB, STAT3, CSRP2, MBD4, LAMTOR5, IFT122, VPS50,
HEPACAM2, GPBP1L1, RAB5B, RPS8, TRIB1, STMN1, SPTBN4, BLVRB, VPS29, VDAC2, RAD9B, TTF2, TRA2B, KIFC1, SNRPE, MOCS3, DPM1, CCDC174, RBMX, PNP, PMS2, CCNI, AIMP2, GTF2B, RPL36AL,
PIEZO1, MGAT2, BCKDHB, ZEB2, PTPN4, PGD, KDM3A, ADK, MICOS13, HSD11B1L, DKKL1, TOP3A, SMCR8, RRAS, RBM8A, COX18, TPCN1, TIMM17A, DRC10, DNAJC13, SEC22C, NKTR, NCK2, SLC16A1, DGAT1,
API5, TRIM37, TRAFD1, TFCP2, INVS, ERP44, GNAI3, TMUB2, STAM2, SPRING1, RNFT2, ESYT1, CCNL1, BSDC1, OARD1, NFYA, NEMP1, PAK1IP1, MLH1, EPM2AIP1, C6orf52, FHIP1B, SEC13, SPPL3, PGAP2,
CCT8, PNRC1, GLMP, SEPSECS, GGCT, FAM3C, MCCC1, CLCN3, CKS2, C1orf74, TTC13, GART, THAP6, WARS2, U2SURP, ESCO1, TMEM258, GOSR2, FEN1, SLC35A4, NDUFAF1, DHX34, APBB3, MRPS16, ZCCHC7,
RNF139, HNRNPM, LRPPRC, TMEM45B, TM2D2, TFB1M, ADAM9, TENT5B, SUGCT, MPLKIP, MYL6, MRPL45, HMGN1, ARMC1, FASN, UBN1, PRADC1, HEMK2, GLYR1, CCT7, PNN, DNAJC18, PSMG2, PPDPF, DDTL,
CEP76, TRAPPC4, RPS25, RPS11, TROAP, PPP1R11, MYH7B, GSS, KCNC3, EXO1, CACYBP, ENSA, BPGM, TPR, SLC39A10, PPME1, ODR4, NDUFS3, KBTBD4, GADD45A, C2CD3, UHMK1, RRN3, HOMER1, CEP192

Factor: GTF2A2 (general transcription factor IIA subunit 2)
